Organism: Homo sapiens
Source: ChEA3 tissue library, hematopoietic
Content: genes co-expressed with the factor in samples of this tissue

Co-expressed genes (300):
PRRC2A, SCAF1, GJD3, DVL1, CCDC106, ZNF598, HMGA1P1, SF3A2, ERF, SCRIB, HMGA1, LONP1, SLC4A2, VARS1, NACC1, OPLAH, BAG6, RPS2, TMUB1, KHSRP, ATXN2L, SDF4, ESRRA, DCAF15, RP11-805F19.4,
PRR12, ACTN4, NELFB, NSMF, LTBP4, EEF2, RBM42, HSF1, MTSS2, UBE2S, DOT1L, NCOR2, KLHL17, PSMD3, CARM1, ZNF865, HNRNPL, RP11-5A19.5, ZNF777, NDOR1, MTA1, BOP1, INPPL1, DLX1, PCNX3,
PTBP1, KLF16, TRAF7, RAC3, CNOT3, UBE2SP2, TGFB1, GRIN2D, CBARP, GSK3A, UBE2M, REXO1, ELK1, DAZAP1, ARHGDIA, TMEM259, ANAPC2, MGAT4B, TLE5, FBXL19, ATN1, HNRNPUL1, AJM1, ICAM5, ASPNAT,
AMH, SSBP4, IRAK1, GRINA, U2AF2, PKN1, CTC-360G5.8, CERS1, SREBF2, RAVER1, GATAD2A, YDJC, KIFC2, SREBF1, UBALD1, ECI1, AGRN, CHERP, STRN4, ABHD17A, DNM2, CCNO, SEPTIN5, SCYL1, ATAD3A,
ZNF768, SLC52A2, GNB2, SESN2, DGCR2, SPINDOC, ARHGAP39, LRFN4, AC234582.2, ITPKA, NOP53, SKI, REEP6, FSCN1, PPP6R1, PPP1R9B, TRAF4, SYMPK, INTS1, RAB35, CTXN1, PPDPF, MYRF, KDM5C, BTBD2,
UPF1, ZDHHC8, PCSK4, NRARP, NFKBIL1, CLPTM1, RP11-343C2.11, AP3D1, TELO2, GANAB, SIX5, PTPN23, TOMM40, TRIM28, PACSIN3, LMNB2, MED15, SENP3, CTU1, JAG2, CELSR2, CLUH, CIC, CSNK1G2, RALY,
NFE2L1, RP13-77O11.8, SSX15P, MAZ, FLNC, KLC2, PLEKHM2, USF2, TP73, CAPN15, SLC2A4RG, PPAN-P2RY11, SBNO2, CCAR2, NEURL4, PKP3, LINGO1, TMEM54, AKT1, CDT1, KISS1R, RCOR2, ATF5, SLC7A5, CYC1,
GDF1, EIF4G1, EPN1, USP20, SNAPC2, INO80E, PIEZO1, FURIN, CKB, MAP7D1, CDC42EP1, SLC1A5, ATP2A2, RECQL4, DDX54, SLC39A7, ARHGEF2, MAFA, SLC25A1, CTC-281F24.5, ABHD16B, ALX3, CSNK1D, TMEM129, VPS37D,
AP2A1, RAB5C, MLLT1, NOTUM, GGN, ZBTB12, POLR2A, FDXR, FBRS, GOLGA2P7, FBRSL1, FASN, PCSK9, HNRNPUL2-BSCL2, IQSEC2, ANKRD63, CPSF1, HMG20B, YKT6, TTLL12, CTD-2575K13.6, HYOU1, CLASRP, NOC2L, ZNF628,
AC234582.1, POLRMT, POM121C, FGFRL1, PCYT2, CALM3, PNPLA2, EMD, HDAC10, ZNF316, PODXL2, MTA2, SBF1, CLCN7, NR2F6, ATP13A1, PRPF19, TOR4A, ATP1A1, CEP131, CTB-50L17.10, EPOP, ADAT3, CIZ1, RAPGEF1,
RP11-815J4.7, AC002310.11, CENPB, GLIS2, ABCA3, PGAP6, GNB1, H2AX, DLST, LRP5, LMTK3, STK40, HIRA, EIF4H, SNRNP70, ARFGAP1, PLEC, HMX3, SH3GL1, EIF5A, POM121, TLNRD1, MARK2, MAPK15, RP11-603B24.2,
SRRM2, RPS2P5, RYR1, MAF1, PPP1R12C, SACK1H, CDH24, CORO1B, ATXN7L3, CNOT12, RPP25, CSK, CAMSAP3, RABL6, PFKL, CIMAP1D, CBX8, MAGEA2B, MAGEA9B, SF1, AP1S1, CSPG5, HOXB9, ABL1, CHAC1

Transcription factor: FOXP4 (forkhead box P4)
